# peptidase activity, acting on L-amino acid peptides (GO:0070011)

Organism: Caenorhabditis elegans
Source: WormEnrichr library Coexpression Predicted GO Molecular Function 2018
Set type: genes predicted for the term from their co-expression with genes already linked to it

Genes (160):
dhhc-6, pas-2, csr-1, samp-1, abi-1, ima-2, vps-26, pbs-5, msh-6, rpn-1, cyn-7, pold-1, cra-1, rpt-6, exo-3, K12D12.5, hop-1, pam-1, zyg-11, metl-1, pbs-4, pgap-1, pph-5, edc-3, cdc-48.1,
T04A8.7, vps-35, pas-7, pbs-2, rnp-8, dro-1, rpn-10, got-2.2, puf-3, T10F2.2, fars-1, cgh-1, mppb-1, mex-5, disl-2, app-1, cpb-1, skih-2, F52B5.2, tbp-1, asb-1, vpr-1, ima-1, cogc-3, pbs-1,
rpt-1, sti-1, marc-3, gla-3, usp-5, acl-6, tcc-1, rpn-13, tars-1, Y57A10A.31, oma-2, rpt-5, tsn-1, gsy-1, mex-1, sqv-4, pas-1, pbs-3, zipt-7.1, gmps-1, hmg-12, ola-1, his-74, R74.7, mrp-7,
cas-2, pfn-1, pie-1, mre-11, daf-41, gars-1, pbs-6, wee-1.3, sec-23, tbc-20, rpt-3, cept-2, pos-1, him-3, rpn-11, glp-1, cyb-2.2, hpr-17, atx-3, mut-7, spn-4, gld-1, eif-2A, ran-4, tufm-2,
C17G10.1, xpb-1, mex-6, air-1, sep-1, ife-3, cdc-48.2, wdr-4, dyci-1, snpc-1.2, prg-1, dars-1, gld-3, ivd-1, drp-1, rpt-4, sdha-2, cyb-2.1, gtf-2H3, npl-4.2, mogs-1, rpn-2, rad-51, wago-1, puf-6,
ufd-3, rab-6.1, hsp-1, fsn-1, C27D9.1, cpb-3, gtbp-1, such-1, cul-3, erl-1, spe-44, uba-5, rga-3, fkb-6, C30F12.2, mct-5, pas-6, sucl-2, tdpt-1, qns-1, puf-7, inx-22, pas-5, npp-9, ppw-1,
acl-3, sod-2, ooc-3, pas-4, sqv-7, erfa-3, aos-1, rpt-2, uba-1, cdc-25.1
